Organism: Homo sapiens
Source: KEA3, Cheng.PPI library
Content: binding partners compiled by Cheng and colleagues

Interacting proteins (148):
PSMA6, DCTN1, RAD23B, EIF4B, KRABD3, CSN2, RNF126, MAPK6, ANKRD28, TSC2, INTS11, TANK, NUDC, BIRC6, PSMA2, TSC1, BTN1A1, BRCA2, SIRT1, AURKA, BORA, MYC, PSMB4, ITSN1, CENPQ,
BUB1B, RXRA, NEDD4, BICD2, TP53, TOPORS, OSBPL6, DCTPP1, SPOUT1, PSMA4, PSMB1, HSF1, FGFR2, RECQL5, COPS5, HDAC1, PSMA3, ANKRD52, CEP55, RACGAP1, HDAC9, PTHLH, PIN1, ERCC6L, USP20,
RGPD4, TUBB, HDAC2, CALML5, PSMA5, OFD1, MCM7, RASGRF1, FADD, PSMB5, SRPX, DNAJB9, ZNF71, SLX4, PRC1, CEP97, IKBKB, MYT1, CDC25C, BAG6, TUBA1A, ACTL6B, BABAM1, LMO4, TPT1,
WDCP, TUBB3, FBXO5, FBXL5, NINL, CHFR, GTSE1, WEE1, TNFSF11, RELA, PAK3, LRP5L, GLB1, HSPA1A, IKBKG, PHC2, GTF3C3, CSN1S1, DNHD1, VRK3, PSMB3, VMA22, ANKRD44, HDAC8, RABAC1,
PITPNM1, MCM2, TMF1, KAT7, SGO1, CCNB1, PAK1, SLX1A, PTPN14, MPP2, ASPM, ECT2, PSMA7, LPL, MDM2, CENPU, TRIOBP, CIC, FABP3, PLK2, PPP6R2, PKMYT1, EP300, SIRT2, SPAG9,
EVI5, PSMB2, NPM1, PSMB6, TUBA4A, HDAC3, PSMB7, GORASP1, ERCC4, NF1, GET4, BUB1, MAGED1, PSMA1, HDAC4, TUBG1, CLSPN, STK3, C6orf136, KIF23, CHEK2, CTBP1, CTNNB1

Kinase: PLK1 (polo like kinase 1)
